germline RNAi resistant
Caenorhabditis elegans, WormBase phenotype annotations

Animals show reduced susceptibility to gene silencing in the germline triggered by double stranded RNA (RNAi), compared to control.

Identifier: WBPhenotype:0001223
Parent terms: is a RNAi resistant

Genes whose perturbation gives this phenotype (8):
- ZK1098.3 (uncharacterized protein): (allele) WB:WBVar00239332
- ZK1098.9 (uncharacterized protein): (allele) WB:WBVar00239332
- ZK1098.12 (DUF2975 domain-containing protein): (allele) WB:WBVar00239332
- mut-14 (RNA helicase): (allele) WBPaper00045091
- drh-3 (Helicase ATP-binding domain-containing protein): (allele) WBPaper00027057
- eif-2Balpha (Translation initiation factor eIF2B subunit alpha): (allele) WB:WBVar00239332
- smut-1 (Synthetic MUTator): (allele) WBPaper00045091
- mut-7 (Exonuclease mut-7): (allele) WB:WBVar00239242; (allele) WB:WBVar00239331; (allele) WB:WBVar00239332
